Organism: Homo sapiens
Source: miEAA, NPInter mature

microRNAs (9):
- hsa-miR-494-3p
- hsa-miR-323a-3p
- hsa-miR-1197
- hsa-miR-34c-5p
- hsa-miR-381-3p
- hsa-miR-449b-3p
- hsa-miR-34a-3p
- hsa-miR-300
- hsa-miR-449a

microRNA set: NONHSAG008450
